intracellularly cAMP-activated cation channel activity
Macaca mulatta, Gene Ontology annotations

Enables the transmembrane transfer of a cation by a channel that opens when intracellular cAMP has been bound by the channel complex or one of its constituent parts.

Identifier: GO:0005222
Synonyms: intracellular 3',5' cAMP activated cation channel activity; intracellular 3',5'-cAMP activated cation channel activity; intracellular adenosine 3',5'-cyclophosphate activated cation channel activity; intracellular cAMP activated cation channel activity; intracellular cAMP-activated cation channel activity; intracellular cyclic AMP activated cation channel activity
Parent terms: is a intracellularly cyclic nucleotide-activated monoatomic cation channel activity
Aspect: molecular function
Evidence codes: IBA biological aspect of ancestor; IEA electronic annotation

Genes annotated directly (5):
- CNGA2 (cyclic nucleotide gated channel subunit alpha 2): enables, IBA
- CNGA4 (cyclic nucleotide gated channel subunit alpha 4): enables, IBA
- HCN1 (hyperpolarization activated cyclic nucleotide gated potassium channel 1): enables, IEA
- HCN2 (hyperpolarization activated cyclic nucleotide gated potassium and sodium channel 2): enables, IEA
- HCN4 (hyperpolarization activated cyclic nucleotide gated potassium channel 4): enables, IEA

Genes annotated directly: enables, IBA; IEA (4):
- ZNF319 (zinc finger protein 319)
- CNGA3 (cyclic nucleotide gated channel subunit alpha 3)
- CNGA1 (cyclic nucleotide gated channel subunit alpha 1)
- CNGB3 (cyclic nucleotide gated channel subunit beta 3)
